microRNA set: CUGCCUG
Species: Mus musculus
Database: miEAA, miRBase Seed family mature

microRNAs (1):
mmu-miR-5125
